# WIN 62,577

Organism: Homo sapiens
Source: DGIdb

Targets (8):
- ATAD5 (ATPase family AAA domain containing 5): DTC
- CHRM1 (cholinergic receptor muscarinic 1): modulator; GuideToPharmacology
- CHRM2 (cholinergic receptor muscarinic 2): modulator; GuideToPharmacology
- CHRM3 (cholinergic receptor muscarinic 3): modulator; GuideToPharmacology
- CHRM4 (cholinergic receptor muscarinic 4): modulator; GuideToPharmacology
- EHMT2 (euchromatic histone lysine methyltransferase 2): DTC
- GMNN (geminin DNA replication inhibitor): DTC
- GNAS (GNAS complex locus): DTC
